rifampicin
Homo sapiens, Harmonizome dataset GeneRIF Biological Term Annotations

A rifamycin that is a a semisynthetic antibiotic derived from Amycolatopsis rifamycinica (previously known as Amycolatopsis mediterranei and Streptomyces mediterranei) (Chemical Entities of Biological Interest Ontology, CHEBI_28077)

Set type: biological term
Association: gene-biological term associations from literature-supported statements describing functions of genes
Measurement: association by literature curation

Genes (15):
- ABCB1 (ATP binding cassette subfamily B member 1)
- ABCC1 (ATP binding cassette subfamily C member 1 (ABCC1 blood group))
- ABCC2 (ATP binding cassette subfamily C member 2)
- ABCC3 (ATP binding cassette subfamily C member 3)
- CES2 (carboxylesterase 2)
- CYP1A2 (cytochrome P450 family 1 subfamily A member 2)
- CYP2B6 (cytochrome P450 family 2 subfamily B member 6)
- CYP3A4 (cytochrome P450 family 3 subfamily A member 4)
- MUTYH (mutY DNA glycosylase)
- NCOR2 (nuclear receptor corepressor 2)
- NR1I2 (nuclear receptor subfamily 1 group I member 2)
- P2RY12 (purinergic receptor P2Y12)
- SLC10A2 (solute carrier family 10 member 2)
- SLCO1B1 (solute carrier organic anion transporter family member 1B1)
- SLCO1B3 (solute carrier organic anion transporter family member 1B3)
